# positive regulation of mRNA 3'-end processing

Organism: Sus scrofa
Source: Gene Ontology annotations
Aspect: biological process
Evidence codes: IEA electronic annotation

Any process that activates or increases the frequency, rate or extent of mRNA 3'-end processing.

Genes annotated directly (3):
- NCBP2 (nuclear cap binding protein subunit 2): involved in, IEA
- CDC73 (cell division cycle 73): involved in, IEA
- NCBP1 (nuclear cap binding protein subunit 1): involved in, IEA

Identifier: GO:0031442
Synonyms: up regulation of mRNA 3'-end processing; up-regulation of mRNA 3'-end processing; upregulation of mRNA 3'-end processing
Parent terms: is a regulation of mRNA 3'-end processing; is a positive regulation of mRNA processing
Regulates: positively regulates mRNA 3'-end processing
